Organism: Homo sapiens
Source: Probes & Drugs

Targets (16):
- GABRA1 (gamma-aminobutyric acid type A receptor subunit alpha1): biochemical pActivity 4.51
- GABRA2 (gamma-aminobutyric acid type A receptor subunit alpha2): biochemical pActivity 4.51
- GABRA3 (gamma-aminobutyric acid type A receptor subunit alpha3): biochemical pActivity 4.51
- GABRA4 (gamma-aminobutyric acid type A receptor subunit alpha4): biochemical pActivity 4.51
- GABRA5 (gamma-aminobutyric acid type A receptor subunit alpha5): biochemical pActivity 4.51
- GABRA6 (gamma-aminobutyric acid type A receptor subunit alpha6): biochemical pActivity 4.51
- GABRB1 (gamma-aminobutyric acid type A receptor subunit beta1): biochemical pActivity 4.51
- GABRB2 (gamma-aminobutyric acid type A receptor subunit beta2): biochemical pActivity 4.51
- GABRB3 (gamma-aminobutyric acid type A receptor subunit beta3): biochemical pActivity 4.51
- GABRD (gamma-aminobutyric acid type A receptor subunit delta): biochemical pActivity 4.51
- GABRE (gamma-aminobutyric acid type A receptor subunit epsilon): biochemical pActivity 4.51
- GABRG1 (gamma-aminobutyric acid type A receptor subunit gamma1): biochemical pActivity 4.51
- GABRG2 (gamma-aminobutyric acid type A receptor subunit gamma2): biochemical pActivity 4.51
- GABRG3 (gamma-aminobutyric acid type A receptor subunit gamma3): biochemical pActivity 4.51
- GABRP (gamma-aminobutyric acid type A receptor subunit pi): biochemical pActivity 4.51
- GABRQ (gamma-aminobutyric acid type A receptor subunit theta): biochemical pActivity 4.51

Compound: PD178131
